Beta Oxidation Meta MAPP WP443
Drosophila melanogaster, FlyEnrichr library WikiPathways 2018

Set type: genes taking part in a curated pathway

Genes (23):
- CG7430 (uncharacterized protein)
- Gk1 (Glycerol kinase 1)
- Mcad (Medium-chain acyl-CoA dehydrogenase)
- Acat1 (Acetyl-CoA acetyltransferase 1)
- Hsl (Hormone-sensitive lipase)
- AcCoAS (Acetyl Coenzyme A synthase)
- Acadvl (Acyl-CoA dehydrogenase very long chain)
- Gk2 (Glycerol kinase 2)
- CG3961 (uncharacterized protein)
- whd (withered)
- bmm (brummer)
- Mtpbeta (Mitochondrial trifunctional protein beta subunit)
- Arc42 (Activator-recruited cofactor subunit 42)
- CPT2 (Carnitine palmitoyltransferase 2)
- Acsl (Acyl-CoA synthetase long-chain)
- Tpi (Triose phosphate isomerase)
- Mtpalpha (Mitochondrial trifunctional protein alpha subunit)
- colt (congested-like trachea)
- Gpo1 (Glycerophosphate oxidase 1)
- CG31871 (uncharacterized protein)
- CRAT (Carnitine O-Acetyl-Transferase)
- CG9547 (uncharacterized protein)
- Echs1 (Enoyl-CoA hydratase, short chain 1)
